344 min post first-cleavage Ce
Caenorhabditis elegans, WormBase development annotations

The time period encompassing the 344th minute post first cleavage at 20 Centigrade with respect to Sulston's lineage tree.

Identifier: WBls:0000455
Parent terms: is a occurrent; is a C. elegans life stage occurring during enclosing embryo; part of enclosing embryo Ce

Genes expressed at this stage: WBPaper00040986 (57):
ttx-3, cep-1, unc-130, nhr-25, egl-5, attf-4, nfyb-1, C25D7.10, nhr-171, nhr-69, lin-26, madf-10, eor-1, sdz-28, dsl-1, saeg-2, egl-27, ceh-21, lin-32, dhhc-10, tps-2, F21D5.9, pgp-3, mab-5, moe-3,
pha-4, elt-6, nhr-23, glp-1, nhr-49, elt-1, ceh-43, lin-39, ama-1, cdc-5L, lsy-27, rad-54.L2, pal-1, alr-1, ceh-41, ceh-16, sup-37, swsn-7, myrf-2, die-1, nhr-68, zip-8, R144.3, fkh-4, rbm-26,
mnm-2, ceh-6, tbx-8, C50F7.5, cnd-1, ges-1, gadr-1
